Organism: Homo sapiens
Source: DisGeNET, all sources
Class: Disease or Syndrome

Score 0.1 to 0.3 (1):
HLA-DRB1

Score below 0.1, mostly text-mined (82):
TNF, IL6, CRP, MTX1, PTPN22, STAT3, RBM45, CCR6, CRYGD, ESR1, HLA-G, IL10, IL17A, VIM, VIP, TNFSF13B, PADI4, IL22, GDE1, MIR223, NAT2, ABCA4, ACR, ACTB, ABCC6,
BTF3P11, CCR5, CRH, CSF2, CTLA4, DPEP1, DPP4, FAP, FOXC1, FLG, GNA12, GPI, CXCR3, HLA-DQA1, HLA-DRB4, IFNA1, IFNA13, IFNG, IL2, IL2RB, IL4, IL4R, IL9, CXCL10, KLRB1,
RPSA, LEP, LGALS3, CXCL9, MMP3, MMP9, OAP, TNFRSF11B, PAK3, RORC, SFTPD, TRBV20OR9-2, TLR2, TLR3, TLR4, TNFRSF1A, TRAF1, VCAM1, VDR, VEGFA, CDR3, TNFSF11, URI1, TNFRSF11A, ADIPOQ,
CARD8, TNFRSF13B, TBX21, IL21R, SOST, IL21, MIR99B

Disease: Early Rheumatoid Arthritis
UMLS: C3899278
